YPEL3 (Homo sapiens): relations recorded in MSigDB transcription factor motif sets

YPEL3 has its expression controlled by LEF1; NR2F2; PITX2; PPARA; YY1.